Organism: Homo sapiens
Source: miEAA, GO Annotations indirect mature

microRNAs (278):
hsa-let-7a-5p hsa-let-7e-5p hsa-miR-1-3p hsa-miR-103a-3p hsa-miR-106a-5p hsa-miR-106b-5p hsa-miR-10a-5p hsa-miR-1208 hsa-miR-122-5p hsa-miR-1226-5p hsa-miR-1228-3p hsa-miR-124-3p hsa-miR-1244 hsa-miR-1252-5p hsa-miR-125a-3p hsa-miR-125b-5p hsa-miR-1262 hsa-miR-1264 hsa-miR-1279 hsa-miR-1285-3p hsa-miR-1286 hsa-miR-1297 hsa-miR-1304-3p hsa-miR-143-3p hsa-miR-143-5p
hsa-miR-149-5p hsa-miR-150-5p hsa-miR-152-3p hsa-miR-15b-5p hsa-miR-16-5p hsa-miR-17-5p hsa-miR-1827 hsa-miR-183-5p hsa-miR-186-5p hsa-miR-190a-3p hsa-miR-1911-3p hsa-miR-192-5p hsa-miR-193b-3p hsa-miR-197-3p hsa-miR-199a-3p hsa-miR-199b-3p hsa-miR-203b-3p hsa-miR-203b-5p hsa-miR-204-5p hsa-miR-20a-5p hsa-miR-20b-5p hsa-miR-211-5p hsa-miR-2116-3p hsa-miR-214-5p hsa-miR-215-3p
hsa-miR-215-5p hsa-miR-222-5p hsa-miR-223-5p hsa-miR-24-3p hsa-miR-26a-5p hsa-miR-26b-5p hsa-miR-27a-3p hsa-miR-27b-3p hsa-miR-29c-3p hsa-miR-3064-5p hsa-miR-3116 hsa-miR-3126-3p hsa-miR-3126-5p hsa-miR-3129-5p hsa-miR-3135b hsa-miR-3147 hsa-miR-3159 hsa-miR-3164 hsa-miR-3176 hsa-miR-3184-3p hsa-miR-3187-3p hsa-miR-3187-5p hsa-miR-3190-5p hsa-miR-3194-3p hsa-miR-32-5p
hsa-miR-3202 hsa-miR-320e hsa-miR-324-5p hsa-miR-328-3p hsa-miR-329-3p hsa-miR-3606-5p hsa-miR-3614-5p hsa-miR-362-3p hsa-miR-3650 hsa-miR-3652 hsa-miR-3663-5p hsa-miR-3664-5p hsa-miR-3672 hsa-miR-3675-3p hsa-miR-3680-3p hsa-miR-374a-5p hsa-miR-377-5p hsa-miR-378a-5p hsa-miR-3922-3p hsa-miR-3926 hsa-miR-3929 hsa-miR-3934-5p hsa-miR-3937 hsa-miR-3941 hsa-miR-3976
hsa-miR-4282 hsa-miR-4284 hsa-miR-431-5p hsa-miR-4425 hsa-miR-4430 hsa-miR-4435 hsa-miR-4438 hsa-miR-4446-5p hsa-miR-4455 hsa-miR-4465 hsa-miR-4476 hsa-miR-4478 hsa-miR-450b-3p hsa-miR-4510 hsa-miR-4539 hsa-miR-4635 hsa-miR-4639-3p hsa-miR-4649-3p hsa-miR-4680-5p hsa-miR-4684-5p hsa-miR-4701-3p hsa-miR-4705 hsa-miR-4713-5p hsa-miR-4714-3p hsa-miR-4722-5p
hsa-miR-4733-3p hsa-miR-4735-5p hsa-miR-4740-3p hsa-miR-4755-3p hsa-miR-4755-5p hsa-miR-4762-3p hsa-miR-4768-3p hsa-miR-4770 hsa-miR-4772-3p hsa-miR-4774-5p hsa-miR-4786-5p hsa-miR-4789-5p hsa-miR-4794 hsa-miR-4797-5p hsa-miR-484 hsa-miR-485-5p hsa-miR-5001-3p hsa-miR-5006-3p hsa-miR-5007-5p hsa-miR-500b-3p hsa-miR-5011-5p hsa-miR-503-5p hsa-miR-504-3p hsa-miR-5089-5p hsa-miR-511-3p
hsa-miR-513a-5p hsa-miR-5189-5p hsa-miR-5197-5p hsa-miR-519a-3p hsa-miR-519b-3p hsa-miR-519c-3p hsa-miR-519d-3p hsa-miR-520g-3p hsa-miR-520h hsa-miR-526b-3p hsa-miR-526b-5p hsa-miR-532-3p hsa-miR-548a-3p hsa-miR-548b-3p hsa-miR-548l hsa-miR-548n hsa-miR-548s hsa-miR-564 hsa-miR-5681b hsa-miR-5683 hsa-miR-5690 hsa-miR-5691 hsa-miR-5698 hsa-miR-5702 hsa-miR-574-5p
hsa-miR-588 hsa-miR-603 hsa-miR-6086 hsa-miR-6088 hsa-miR-609 hsa-miR-612 hsa-miR-6127 hsa-miR-6129 hsa-miR-6130 hsa-miR-6131 hsa-miR-6133 hsa-miR-615-3p hsa-miR-619-5p hsa-miR-623 hsa-miR-627-3p hsa-miR-629-3p hsa-miR-640 hsa-miR-6499-3p hsa-miR-6500-3p hsa-miR-6504-3p hsa-miR-6504-5p hsa-miR-651-3p hsa-miR-6513-5p hsa-miR-6514-3p hsa-miR-655-5p
hsa-miR-660-3p hsa-miR-661 hsa-miR-664a-5p hsa-miR-665 hsa-miR-6718-5p hsa-miR-6720-3p hsa-miR-6728-5p hsa-miR-6734-5p hsa-miR-6736-5p hsa-miR-6741-5p hsa-miR-6746-5p hsa-miR-6747-3p hsa-miR-6747-5p hsa-miR-6751-5p hsa-miR-6752-5p hsa-miR-6760-3p hsa-miR-6760-5p hsa-miR-6762-5p hsa-miR-6771-3p hsa-miR-6771-5p hsa-miR-6772-5p hsa-miR-6773-3p hsa-miR-6776-5p hsa-miR-6778-3p hsa-miR-6787-3p
hsa-miR-6790-3p hsa-miR-6791-3p hsa-miR-6794-3p hsa-miR-6803-5p hsa-miR-6805-3p hsa-miR-6807-5p hsa-miR-6808-5p hsa-miR-6811-3p hsa-miR-6820-3p hsa-miR-6821-3p hsa-miR-6829-3p hsa-miR-6834-5p hsa-miR-6835-5p hsa-miR-6836-3p hsa-miR-6842-3p hsa-miR-6842-5p hsa-miR-6845-5p hsa-miR-6847-3p hsa-miR-6849-3p hsa-miR-6860 hsa-miR-6864-3p hsa-miR-6867-3p hsa-miR-6867-5p hsa-miR-6872-3p hsa-miR-6875-5p
hsa-miR-6876-5p hsa-miR-6879-3p hsa-miR-6884-5p hsa-miR-6889-3p hsa-miR-6890-3p hsa-miR-6893-5p hsa-miR-7-5p hsa-miR-7110-5p hsa-miR-7151-3p hsa-miR-7158-3p hsa-miR-7160-5p hsa-miR-7515 hsa-miR-764 hsa-miR-769-3p hsa-miR-769-5p hsa-miR-7977 hsa-miR-8485 hsa-miR-873-5p hsa-miR-891a-3p hsa-miR-924 hsa-miR-92a-3p hsa-miR-92b-3p hsa-miR-93-5p hsa-miR-936 hsa-miR-937-5p
hsa-miR-939-3p hsa-miR-940 hsa-miR-99a-5p

microRNA set: branched-chain amino acid catabolic process (GO:0009083)
